Organism: Homo sapiens
Source: Alliance of Genome Resources disease annotations
Evidence codes: IAGP association of genotype and phenotype; IEA electronic annotation

Associated genes (3):
- CAPRIN2 (caprin family member 2): implicated via orthology, IEA based on Caprin2 (Mmu)
- CYP1B1 (cytochrome P450 family 1 subfamily B member 1): implicated, IAGP PMID:15621878
- PAX6 (paired box 6): implicated via orthology, IEA based on Pax6 (Mmu)

Further genes annotated to more specific terms (1):
B3GLCT

Disease: Peters anomaly
A corneal disease characterized by a central corneal leukoma and absence of the posterior corneal stroma and Descemet membrane that has material basis in mutation in the PAX6 gene on chromosome 11p13, the PITX2 gene on chromosome 4q25, the CYP1B1 gene on chromosome 2p22.2, or the FOXC1 gene on chromosome 6p25.3.
Identifier: DOID:0060673
Parent terms: is a anterior segment dysgenesis 5; is a Corneal Opacity
Child terms with annotated genes: Peters plus syndrome (1)
